Structure: Dv2 neuroblast
Species: Drosophila melanogaster
Database: Alliance of Genome Resources curated wild-type expression
Description: Neuroblast 2 of the ventral deutocerebrum.
Identifier: FBbt:00005961
Parent terms: is a ventral deutocerebral neuroblast

Genes expressed here (1):
- tll (tailless): (embryonic stage 11, in situ reporter) PMID:12835380
